Organism: Homo sapiens
Source: Gene Ontology annotations
Aspect: biological process
Evidence codes: IBA biological aspect of ancestor; IDA direct assay; IEA electronic annotation; IGI genetic interaction; IMP mutant phenotype; ISS sequence or structural similarity

Genes annotated directly (26):
- AKR1C3 (aldo-keto reductase family 1 member C3): involved in, IDA PMID:19442656
- CCL2 (C-C motif chemokine ligand 2): involved in, IMP (occurs in endothelial cell of umbilical vein) PMID:25466836
- CD160 (CD160 molecule): involved in, IDA PMID:16809620
- CD40 (CD40 molecule): involved in, IDA PMID:12885753
- CD40LG (CD40 ligand): involved in, IDA PMID:12885753
- ECSCR: acts upstream of or within, IMP PMID:19416853 | involved in, IBA
- F3 (coagulation factor III, tissue factor): involved in, IDA PMID:17898544
- FASLG (Fas ligand): involved in, IDA PMID:18835034
- GPER1 (G protein-coupled estrogen receptor 1): involved in, ISS
- HLA-G (major histocompatibility complex, class I, G): involved in, IDA PMID:16809620
- ITGA4 (integrin subunit alpha 4): involved in, IMP (occurs in endothelial cell of coronary artery) PMID:27464494
- MIR101-1 (microRNA 101-1): acts upstream of, IDA (occurs in endothelial cell of umbilical vein) PMID:31934175
- MIR125A (microRNA 125a): involved in, IDA (occurs in endothelial cell of umbilical vein) PMID:25116893; IDA (occurs in endothelial cell of umbilical vein) PMID:28467514
- MIR132 (microRNA 132): involved in, IDA (occurs in endothelial cell of umbilical vein) PMID:24924687
- MIR15A (microRNA 15a): involved in, ISS (part of cellular response to oxygen-glucose deprivation; occurs in cerebral cortex endothelial cell)
- MIR24-1 (microRNA 24-1): acts upstream of, IDA (occurs in blood vessel endothelial cell) PMID:21788589
- MIR375 (microRNA 375): involved in, IGI with PDPK1 (occurs in endothelial cell of umbilical vein) PMID:26235810
- NGFR (nerve growth factor receptor): involved in, IMP (occurs in blood vessel endothelial cell) PMID:26268439
- PDCD4 (programmed cell death 4): involved in, IMP (occurs in pulmonary artery) PMID:24732886
- PLCG1 (phospholipase C gamma 1): involved in, IMP (occurs in endothelial cell of coronary artery) PMID:27464494
- PRKCI (protein kinase C iota): involved in, IMP PMID:19327373
- PTPN1 (protein tyrosine phosphatase non-receptor type 1): involved in, IEA
- RGCC (regulator of cell cycle): involved in, IDA PMID:19652095
- TGFB1 (transforming growth factor beta 1): involved in, IMP (part of cellular response to low-density lipoprotein particle stimulus; occurs in endothelial cell of umbilical vein) PMID:32141990
- THBS1 (thrombospondin 1): involved in, IDA PMID:18726995
- XBP1 (X-box binding protein 1): involved in, IDA PMID:25280941

GO term: positive regulation of endothelial cell apoptotic process
Any process that activates or increases the frequency, rate or extent of endothelial cell apoptotic process.
Identifier: GO:2000353
Synonyms: positive regulation of apoptosis of endothelial cells; positive regulation of endothelial cell programmed cell death by apoptosis; positive regulation of killing of endothelial cells; positive regulation of programmed cell death of endothelial cells by apoptosis; positive regulation of programmed cell death, endothelial cells
Parent terms: is a positive regulation of apoptotic process; is a regulation of endothelial cell apoptotic process
Regulates: positively regulates endothelial cell apoptotic process
